hsa-miR-18a-5p (part 2 of 3)
Homo sapiens, DIANA-TarBase v9

Targets supported by HITS-CLIP, continued:
TMEM132B, NAPG, PCDHA1, FHIP1A, CEP290, ILKAP, MED9, DIPK1B, DENND1B, VAMP3, B3GNT2, GJB2, GPX7, ABCB8, RGS7BP, ENSG00000144785, EXOSC6, UBL7, UNC119B, ZNF410, PCDHA2, CTNNAL1, POP4, GRIN2B, CAMKK2,
TRIM45, LRP1, SCML1, SH3RF1, TTC14, ETS2, PRKAA1, C2orf15, ATP8A1, BCORL1, PPP1R10, ENSG00000286192, TAF11, PARP4, C14orf132, ITFG1, STXBP1, PATL1, GLT8D1, SUCLG1, CDH4, EPN1, ABHD3, TBC1D13, FGF14,
ZMAT1, PCK1, PRDM16, CORO2B, SELL, TAFA2, RAPGEF5, ACER2, TCP11L1, ALPK1, YEATS4, MFF, EIF4A1, RIOK3, DOCK11, CDH11, POU3F3, DIP2A, SLC38A9, PTPRR, RASGEF1B, THAP2, FBXO42, MAP3K3, NTM,
ANKS1B, NDUFB11, NRF1, BCAT1, SLC9A9, SP6, ZNF687, PLEKHG4, DUSP15, FKBP14, ENSG00000260861, PLSCR3, MOB3B, ANKRD16, RNF41, EMC9, GUCY1B1, THAP6, ZNF619, ENSG00000288841, PDCL3, RCC2, TRAM1, INTS15, ENSG00000285130,
ZNF471, PCDHA6, MMP3, NWD2, ZEB2, PAQR7, AGT, RBBP9, PPM1E, OLFM2, COG2, AP2A2, ADD2, ZDBF2, H4C11, ITGAV, PCDH11Y, DUSP28, ENSG00000259753, ZNF891, TMEM63B, GNG3, NDC1, MYRIP, YIF1B,
GGT7, COPB1, FABP3, ZNF594, THAP7, CPLX1, RMDN2, LIN52, SLC30A4, KIF20B, AK6, PANK2, LRCH2, MROH7-TTC4, STIM1, EMC1, ZDHHC13, DERPC, DNAJC25, SLC41A2, FAM81A, ANKRD44, SYT14, RER1, SLC26A11,
EMC6, ACO2, DOK6, TMEFF1, ZRANB3, SLC6A6, TSPAN11, JAM2, ARSA, ENSG00000261732, CNTNAP4, ANKRD28, RPUSD4, SMURF1, CCDC125, FBXO34, BRIP1, CDH8, PCDHB9, CORO1A, GABRA5, VARS2, MTURN, GLB1L2, CHMP1A,
DCXR, BNIP3L, PRR15, DNAJC30, HMGB2, KCNS1, TXNDC9, APCDD1, NTRK3, PREX2, SLITRK4, MAP3K21, HOXA1, PDSS1, HSPA1L, SPAST, ACSS2, ADCY4, PCDHA5, RAB40C, MCUB, ELOVL7, ST6GALNAC6-1, SAMHD1, MINPP1,
SLC34A2, ADCY8, WHAMM, OGN, ZNF492, WNT11, FAM111B, CRB2, FSTL5, PIN1, ALDH4A1, GAS2L3, TFAP2C, SEC22A, UROD, YWHAQ, MSH6, EXOC2, PPP2CB, SFI1, PUS7, CNR1, SIN3B, TENT4B, ST8SIA6,
U2AF1, THAP1, MYO1D, AHNAK2, TUT4, ST8SIA5, ENSG00000290183, INPP4B, CTNND2, DENND5A, ERMN, CABP1, H3C3, ZNF804A, GPRASP2, DDR2, ELAPOR1, RHOBTB3, RBM8A, GJA1, SLITRK3, CCDC68, SPECC1, ROBO2, ASRGL1,
SNX25, NIM1K, CTDNEP1, RPAP3, NCKAP5, STX5, ZFAT, TMEM44, TGFA, CCDC171, CRYL1, USP45, PELP1, ARFGAP3, ADCYAP1, ENSG00000267059, ELN, GMCL1, LRP1B, ABCG2, FBXO7, PITRM1, TBC1D2B, EFEMP1, RPL13A,
NMT2, PRELP, TMEM91, PIGS, KDELR3, SLC9D1, PRTN3, ADAM32, TAF1, PPP4R4, EFNA3, NAGPA, SERPINE2, TSPAN7, ENSG00000288710, ENSG00000285837, PRDM8, RGPD8, FBP1, SLC25A18, RGS6, TRAPPC2B, JAZF1, RXRA, TIFA,
ELF2, SORD, SCAMP3, HERC2, RPS14, NXT2, ANGEL1, KSR2, SMIM8, PROCR, PIM1, KCNQ2, HTR1B, RBAK, VKORC1L1, SSBP3, PIANP, PICALM, SP9, ITM2A, C1QTNF3-AMACR, POLDIP2, TRMO, DTNB, CELF5,
CLP1, TTBK1, LAMC3, B4GALT3, SEC24B, NKAP, ATCAY, POU5F2, ANKMY2, FRMD3, KCNA1, SLC45A3, CARNMT1, RGMA, CINP, DENND2A, ENSG00000273217, LRFN4, PHF8, SESTD1, SPPL2B, HTD2, CLPX, PCDHA12, PCDHGB5,
ELF1, UBE2N, ANKS1A, KNL1, GTPBP4, CEP76, STIM2, BEND3, DPY19L2, SMARCAL1, FBXL12, CRYZL1, SNX33, TRMT10C, AP5Z1, XPNPEP2, ALKBH8, KCNK3, RAB31, MYO6, RTN4IP1, LAMP2, RAI14, TUBB2A, SPI1,
SIRT3, RNF40, KCTD9, SPTBN4, RPL15, ENSG00000267303, CISD3, WIPF3, VAMP7, PECR, DTWD2, SLC1A3, ERBB4, PCDHGC3, CCDC88C, BMPER, B3GAT3, ASPA, MEF2C, IL34, SRC, CASKIN1, EHBP1, CCBE1, AK3,
APOD, MUC6, RHOU, ENSG00000285635, PRKG1, ALDH1L1, NCEH1, GPR139, FLRT1, ANXA6, RTKN2, COMT, SRPRA, GCHFR, MYORG, BLNK, LRRCC1, ADRA1B, KDM5B, PPP1R15A, FAM133B, PCDHGB6, NOL10, NT5C2, C4orf33,
NKAIN2, PSMC3, PIAS1, LYPD3, NDP, P4HA1, TIMELESS, ADARB2, SPATS2L, DPP6, CACNG3, TTC39C, ICA1L, CIRBP, UPF3A, PTGDS, THOC2, PLEKHG1, PDLIM1, FBXO32, DYNC1I1, RSC1A1, CXCL12, CLTCL1, BPGM,
EPM2AIP1, TBCC, GULP1, NUBPL, SMNDC1, UGGT2, RNF2, ZNF746, OPALIN, ENTREP2, SHISA9, ACVR1B, UGGT1, MAPK10, NT5C1A, ERICH3, GGT1, DDX52, ACAT2, RARB, ZSCAN30, ZNF841, DLX1, ARHGEF28, PTER,
SLC68A1, GSK3A, PTP4A1, SYT17, CENPF, NKX3-1, HSP90AA1, LPCAT3, PLA2G4B, TRAF3IP2, TPTEP2-CSNK1E, STUM, FAXC, ENSG00000285839, ENSG00000287694, YIPF4, RIC3, NAA35, OPCML, MAFB, LRRC55, SLC25A42, PRMT9, ENSG00000269693, VPS33A,
CCDC47, NAMPT, DGKB, PEG3, GLRA2, LGR5, SDC3, GP2, ITPKB, PSMD11, BICDL1, SLC22A15, PCDHA4, RIPK2, GGA2, PPFIA2, FZD1, RPS6KB1, RPAIN, DLG4, SNRNP40, MYO5B, ATG4A, SMIM43, ME1,
ACE, GABRA2, PSD2, GATAD1, FDX1, RBM14-RBM4, DOCK3, SAXO6, SCAF4, ZNF365, MARCHF2, RABL6, ASXL3, SLC6A17, AHRR, ZNF24, SCIN, COPB2, BRIX1, TDP2, DNASE1L1, PAQR4, ROBO4, YJEFN3, NEIL2,
AZIN2, ARL4A, EXOC3, RAB39A, RASEF, TENM2, ENSG00000244255, SGTA, ARMCX1, COX11, NLGN3, HLF, AKAP6, RTL6, AAAS, ZER1, PDE1B, CHRNB2, CALM2, BRINP2, NEURL1, ZNF114, KIAA1217, RBM22, FKBP9,
PCDHAC2, CBLB, POFUT2, ABCG4, CDK18, MON2, ECI1, CHSY1, ZNF418, ACADSB, PAK1, FGD6, PTPN14, AGR2, FAM177A1, LYRM4, CLASP2, TBC1D2, PARS2, NAP1L5, SLC45A1, TALDO1, TMCC3, GLYR1, ENSG00000289653,
RHBDD1, ARHGEF39, PRR3, KLHL1, TRIP12, CDK6, ENSG00000267740, ARMH3, CAPNS1, HBB, MRPS31, EPHA10, SLC39A13, SMIM10L3, ACER3, PAIP1, BBS7, C1orf115, ITGB3, NDUFB7, KCNJ8, MROH6, POMGNT2, R3HDM4, BAALC,
RASA1, PPP2R5A, LANCL2, ATP10A, NEIL3, RANBP17, PLP1, TP53BP1, CLVS2, IFNLR1, CHLSN, FAM216A, FANCM, TRAPPC5, CAMK4, MME, DTX3L, RTF1, ASPHD1, CACNB4, ENSG00000269307, ERCC8, TIMP3, PDZD8, ENOSF1,
ZNF468, RPGRIP1L, ATP5MF-PTCD1, MAN1A2, ABCC9, WDR76, ITPKC, UNC5D, SNX19, TMEM121B, ANO2, FKBP7, UTRN, POGLUT3, PTP4A3, DDX60, PLCB1, SETDB1, NFIA, MRI1, TBL1XR1, MARCKSL1, SUPT6H, PLPP1, MIA2,
FAU, CDR2L, FBXO9, AGPAT5, PHKB, CHTF18, NDUFB5, NELFCD, GOLIM4, INTS6L, DLGAP5, DGCR8, FGFRL1, TMEM200A, ACSF2, MPHOSPH10, NHP2, RXRB, C2CD2L, GDE1, ABCA10, POLA1, R3HDM1, HSPA14, ZNRF1,
ZNRF2, EFNA5, MYO5C, RNF113A, AKTIP, TRIM59-IFT80, METTL9, H2BC26, PPP2R2D, RAB6A, KCNJ3, THSD7A, CEP152, SMS, ENSG00000289027, FDXACB1, LETMD1, ASPNAT, SETBP1, GIMAP1, SYT5, CACNG7, HEXA, CNN1, FAM131B,
GFPT2, TRAF3, HACD1, PRICKLE1, ACTC1, C14orf119, HELQ, LHFPL4, LAMA4, RAPGEF4, COPG2, CPNE3, DRP2, MAGED1, KCTD6, DRAP1, PIGG, PLEKHA2, ADGRB1, FAABTP, PREP, SPRED2, ATP10D, C1orf216, ZC3H8,
TMEM198, GRAMD2B, SOBP, OPRD1, MARCHF3, IRX3, RDX, RMP24, HINFP, ACTA1, LRRC3B, CENPV, ALPK3, TTC4, CREB3L2, PTPRT, NOS1AP, ZNF512, BHLHE41, EXOSC4, EDEM3, NUDT4, MED31, MXRA5, CCPG1,
BLOC1S5-TXNDC5, ZNF227, TOMM22, SYS1-DBNDD2, MAGEE1, DGUOK, GMCL2, RIMKLB, GJB1, RNF144B, PCCB, BSN, NIPAL2, INPP1, AC005726.1, ENSG00000273259, CEP128, MICAL1, HUS1, FMNL2, YWHAG, GPR3, GLCE, ARAP1, CRNKL1,
WASHC5, PTX3, NDUFS8, SCARA3, ATOSB, PRELID3B, TTLL3, CISH, ERC2, PNMA3, PAX9, TRIM47, ASPSCR1, ENSG00000267228, CPLX2, NDUFAF5, PGAP3, CCT6A, BEND6, HCN1, NET1, HSCB, ENPP6, ZDHHC2, NFXL1,
PTPRB, ATP2A3, PALM3, STXBP6, PDCD7, ANKRD13A, PROC, PDCD4, ENSG00000286001, ADAMTSL3, ENSG00000258830, NDUFV1, RRM2B, FA2H, RBSN, TMEM276, NMT1, LARP4B, MYO16, ANKDD1A, TSNAX, DRC9, PPP1R8, ADCYAP1R1, RING1,
GRIA3, SHISA6, CDH7, ADAMTS19, NBR1, STMN2, SLC25A32, RFXANK, RBM14, TCAF1, GREM1, LMBRD2, ENSG00000285816, TTC27, FASTKD4, AGBL2, TIGD3, OSBPL9, TIMM8A, STARD8, TUG1, ENSG00000259171, SHANK1, SRRD, IRF2BPL,
PCYT1B, CNTNAP5, BEX3, FBXO15, INA, KLHDC1, CHST14, YIPF5, SYT1, PGM3, SHROOM4, SNAPC3, ZNF607, GRIA2, ENSG00000265690, TNFSF15, TRIM68, HECW2, PJA2, BRD2, APOLD1, TBCE, RAB6B, SUCLA2, SEC63,
IGSF9B, GNPAT, THAP11, ENSG00000267561, ASB3, KIF14, ZNF233, CHGA, SGIP1, NCBP2AS2, PHF6, PLA2G4A, ANO3, PTAFR, SHOX2, GRIK3, TMPRSS13, ZNF555, MYL12A, MPHOSPH8, LOXL1, CD48, SGSM3, LENG1, ELMO1,
ZNF143, CLEC4E, FBXO33, EDARADD, RASGEF1A, MACROD2, GTPBP8, CREB3L1, ZNF665, SMIM17, PLEKHG5, RPAP1, GRM7, TTI1, FBXO25, SLC37A1, ZBTB3, HNRNPUL2-BSCL2, GNPTG, ENSG00000264058, TNFAIP2, TRPA1, CPED1, CCP110, TMEM67,
HTT, EVC, TAB3, PGAM1, RGCC, NEK6, SEC61G, WASHC2A, CDS1, INSYN1, TNFSF4, NOL9, SENP7, ZNHIT6, TMEM88, KCNQ3, WDR44, CEP250, PPFIBP1, POLR3H, PTPN5, UBR2, EGLN1, FBH1, HIBADH,
BICD1, TEFM, ANKRD26, USP53, HEATR5A, RRP1B, CISD2, CARMIL1, SBF2, KIZ, TCTN3, DPYSL5, ERLEC1, PCDHGB1, MCM10, PDZD4, ARL8A, INTS7, ZNF449, PAK3, KBTBD11-OT1, IL17RC, MORC2, SEMA3B, STK10,
CYP46A1, PSMA6, SUV39H1, BTG1, PKP2, ENSG00000270149, KANK1, SERPINB9, METTL23, FUNDC2, RALGAPA1, APOL2, CCDC92B, MMP24, HGSNAT, MLLT3, SMG9, FMNL1, PSME3IP1, LAMB1, TOP2A, ZNF440, ZNF256, GALC, KCNK6,
KIAA0319L, LY75, EEF1A2, CMTM7, STIL, CYP1A1, LINGO2, GABRD, TEX14, HMGN4, MORC3, AUTS2, LDHAL6A, PNMA8C, ACAP2, PI15, FGFR1, BLTP3B, KBTBD7, TRMT2B, BRAF, ACOX1, LCMT2, GOLGA7B, OLFML2B,
ARX, SLC7A3, CMAS, FOXM1, GTF2I, UBA5, MPPED2, EVL, WNT2B, CGN, SEPTIN7, AFG1L, ZNF606, DNAJC3, EBAG9, PCDHGA7, PEA15, MCF2L2, DLAT, GRHL1, GAD1, UBR3, ZBED8, KDM4A, MGAT2,
HS3ST2, TRAPPC11, GABRG2, ABCA12, PCYOX1L, CHMP4B, ANKRD39, PRKRA, PGAP4, ARSJ, LYSMD1, ENSG00000269242, TSTD2, JAGN1, SLC35F1, ADAM22, COPE, CNKSR1, MECOM, SLC61A1, CACNA2D2, PSME1, SLC35D2-HSD17B3, TRIM66, ENSG00000258465,
ARHGAP11A-SCG5, ENSG00000250644, LHX2, SH3KBP1, FREM3, SLC25A11, EEF1B2, THOC7, BCAS1, PABPC3, ANKLE2, COL16A1, NELL2, JUN, SYN3, NR2F1, LARGE1, SP4, SHISA4, ENSG00000255508, NHERF1, RMND1, SPON2, HMGB3, ANGPT2,
ANGEL2, USP47, B3GAT1, BLVRA, SH3D19, SLC6A1, PEX5, TCF7, TBCB, IFT70B, SYNGR1, ENSG00000288725, SLC16A4, MTIF3, GMEB2, FASTKD2, IFFO2, DAAM1, KCNC1, NDRG2, PWWP3A, OCA2, C1QTNF1, CA2, MTMR7,
KCNJ10, DOP1A, SUSD5, SNPH, MOBP, ST6GALNAC3, KCNH7, WNT5A, KRT26, ENSG00000255330, POGLUT1, ATG12, ZNF441, TCEAL1, ADGRA1, EML5, ACACB, LANCL1, DBNDD1, RAP1B, SLC30A9, FDFT1, OAF, SH3GL3, TDRD9,
TFPI, SLC31A2, SLIT3, EBPL, TRIM71, PNMA2, MTO1, ZNF598, MUTYH, ENSG00000254706, EFTUD2, SCMH1, EIF3J, TESC, PAIP2B, TAS2R46, ARFGEF3, PRKG2, PC, CDK9, USP20, SRPRB, SERPINA3, IL11, CDH2,
B9D1, ASB2, PCOLCE2, TIE1, VSTM4, TTC29, PAPLN, ADAM23, CHST1, H4C4, ZNF816, RIDA, ENSG00000268133, KLHL3, TTC13, NELL1, BCL6, SPAG16, UBE2QL1, ZNF320, CADM3, EFS, MAOB, IFFO1, EIF4E,
FAM163B, CLPB, KAT8, PRRX1, TRAFD1, RIC8B, DIRAS3, NYAP2, GPR21, BYSL, IGFBP4, PACRG, ZNF831, COL12A1, PRXL2C, DBNDD2, HOXC11, DTNA, ENSG00000288208, GPR39, DMKN, SEC14L5, CD14, MBTPS1, GLOD4,
ATF5, RFC2, ENSG00000289720, ZPR1, GAS7, LSS, ENSG00000264324, RABGAP1L, FAM53A, PLAAT3, TNFRSF1B, ENSG00000289758, FLYWCH1, AKIP1, ZNF587B, TUT1, TYW5, ENSG00000285238, CDKL5, SOX11, CACNA1A, METTL2B, ENSG00000289690, ZNF10, LXN,
ENSG00000256861, SRSF11, TEKT2, PLEKHA5, VPS37A, ORC5, GAL3ST3, LPGAT1, UMPS, KAT2B, FUS, SIRPA, ABCC2, TSEN34, POLR3F, PSMA4, NBPF9, CASP9, ZKSCAN8, NMNAT2, MRPL28, GPBP1L1, CANX, SCOC, CCSER1,
RBM24, ZNF35, ZNF616, PRIM2, CCDC184, ANKRD63, APBA1, CDH10, TOX3, TRPC5, ENSG00000285897, CTSF, ARID3A, CTCF, MRPL58, RASSF2, ENY2, CRACDL, BCAT2, DHTKD1, OLIG1, USP9Y, ZBTB1, ENSG00000124593, EPHB6,
ALDH6A1, TSPOAP1, PDPK1, INTS13, KBTBD12, HDLBP, IFIT1, DHRS11, GABRA3, CPNE6, GOLGA7, CENPN, SFR1, SULF2, KLF8, FLI1, SEZ6, KCNJ2, PTPRK, APLNR, NFKB2, RAI1, SRSF12, ENSG00000285982, ADORA2A,
RNF223, ZFP28, ACTN2, SPECC1L-ADORA2A, XXYLT1, GALNT16, DGKZ, CENPI, RFT1, SPSB4, PCBP1, SPRY3, TNC, SMPD4, PHTF1, TTL, KIF5C, RAB33A, ANGPTL1, GPCPD1, ASPRV1, GABBR2, BCKDHB, RAB8A, CHRM1,
FAT4, SPTB, GOLGA2, PLEKHH1, MTHFD1, PCDH11X, ZNF446, AGGF1, CDC25B, LSG1, RTCA, ABCC8, PARP8, XK, MITF, EVI2A, NOAZFP, CDCA7L, ISOC1, CYTH2, ATP6V0A1, MRPL40, LOXL2, PCDH8, SERPINF1,
HDAC10, SPTBN2, EPOR, CTBP1, AFP, OSTF1, PTP4A2, AATF, DPP8, CHM, LOC128092252, PCDH20, ABHD11, ARPP21, GALNT13, ZBTB42, UNC119, PDZRN4, UGT8, HS6ST2, KCNMA1, TMEM87A, EDIL3, ADAMTS5, PLPPR5,
MBTPS2, HPCAL1, ITFG2, RAB18, PRRT2, TSNAX-DISC1, ZFAND6, DSC1, PRPF38A, CMKLR2, SUPT20H, P3R3URF-PIK3R3, EBF3, ENSG00000272647, DTD1, ERP44, PLXDC2, B3GALT1, CDH22, RHNO1, MAGEH1, AEBP1, TMOD2, CPLANE1, SEC22B,
PTPRN2, LSM8, SETD3, PPY, GLCCI1, ENSG00000282034, INTS6, KCNJ6, CACNB1, RNF208, PRKAB1, LTN1, DPP10, CENPT, DESI1, TRAPPC9, SHC4, RIOX2, ITGA1, RIMS3, SLITRK1, HIF3A, SLC9A3, CHRNB1, SDHAF3,
DGLUCY, ITSN1, SLC25A3, HCFC2, PYURF, STRIP2, ENSG00000100101, KDM5A, RPRM, ATRNL1, IKBKE, SRD5A1, PITPNB, SLC25A10, MAPK1IP1L, TM4SF1, KAZN, SLC6A14, SLK, H2AJ, GGCX, LRRN2, COL25A1, CDYL, KHK,
ADAMTSL2, S100A9, MT3, VAV2, SMDT1, CAPN9, TIAM2, ITPRIPL2, SKIC2, TUBGCP5, COTL1, ANPEP, PCDH17, SF3A3, KCNA3, CIMIP5, NPDC1, SLC44A3, NUP85, TRMT10A, MIS18BP1, GATA3, EXT1, CFDP1, PPP1R11,
SGSM2, PLCD1, RAB33B, DCLRE1A, ORC3, WDR17, ZNF354C, TMEM170B, SMIM48, HSD11B1L, ENSG00000272897, ENSG00000285245, LIX1L, RESF1, HSPBAP1, EIF1, EIPR1, IFT54, ATAD3A, SLC67A1, C9orf72, ATXN7, FAM162A, TMEM214, ADH5,
AGPS, FBXL20, FIG4, RNF19A, TDRD5, STXBP5L, PRRC2B, TWF1, HSPD1, KRT222, GDI1, CCDC90B, RALGPS1, KIF26A, YBX1, FAM20B, SEL1L3, SCN1A, SLU7, CAMKK1, ZNF667, MAPK8IP3, CSMD1, SCAPER, NARF,
OTUB1, RNFT1, ENPP1, REG1B, PATZ1, NCBP3, SMC2, SNW1, SHH, UNC13C, RECQL, GPR180, ENSG00000264813, APH1B, ENSG00000255835, SH3GL2, RPS6KA2, SLC12A5, FAM13C, FBLN2, SORCS2, PTPN11, NBEA, VRK1, SLITRK5,
ENSG00000288053, HOXB13, CCDC85A, ARHGEF38, SMCHD1, WDSUB1, CCDC18, TRIM33, BMP6, ZNF711, EMP2, HSPA12A, IKZF2, RSRC1, SMAD3, RPIA, SAP18, ADRA2A, GSS, SAP30L, PCP4, PARN, ZNF26, PCGF5, FAM184A,
PCDHA7, UBE2G2, TIMM50, SEC62, SLC8A2, LRRC40, UXT, TBCK, RNF121, CNP, ZNF304, TMX2-CTNND1, TMEM185B, COL14A1, FUT9, UGDH, ENSG00000196826, RAB3GAP1, CEBPB, SMPD3, RASSF1, RAB3C, SYNGR2, TSPAN13, ENSG00000284431,
TRPC1, ENSG00000289503, OBSCN, RCHY1, RAVER2, LRFN5, TLR3, TDRD7, GPR35, RYR1, ZFP69, AMOTL2, ENSG00000281938, SERGEF, FAT3, ICAM2, ST3GAL2, NAT9, SLCO1A2, CS, PTPRM, CHAC1, GRM3, PGA3, TBR1,
WASHC2C, IDH2, SHC3, ECI2, N4BP2, LRRC75A, HECW1, TBX3, MARCHF4, EFR3B, SEPTIN10, CWF19L2, EPS15, ZNF48, NXF1, FMO2, IPO13, ADAMTS9, PPP3CC, ASAH2, P2RY2, ZNF234, GLMP, ENSG00000288684, COX6A1,
TTC39A, ALG8, SULF1, IDH3B, TVP23A, ENSG00000288721, KRT7, RBPMS, SPEG, TTC28, TDRKH, BTBD9, CHN1, RAB9B, PLEKHH3, CACNG4, NIPAL3, GRK6, LPAR1, DTX3, SKP2, BCAR1, SNX6, AKIRIN2, TM7SF2,
SLC22A5, COPS8, TAF4B, RAB1A, DELE1, NCR3LG1, CSTF2, HNRNPUL2, GPR158, TMEM98, ICAM1, CDK5RAP3, CLK3, FGF13, BANK1, ACOX3, PYGO1, TFG, RDH11, ZNF584, TM4SF18, TSPAN2, KIAA0408, RPL5, MAGEL2,
CAPZA1, SLC17A9, ABCA5, RAB2B, ATP8A2, ENSG00000273734, C17orf113, SLC43A2, NAV1, UBOX5, PDXDC1, BBOX1, SLC52A3, SEMA6C, PRTG, MYCBP, COL4A1, ENSG00000262660, SYK, TWSG1, PAFAH1B3, AMN1, KALRN, TM9SF1, ARHGAP39,
DEGS2, LOC128031832, KIAA1586, TBCCD1, SNCAIP, EPHB2, SLC1A4, TMEM250, WSCD2, ZMYM5, RALGDS, NKRF, PIK3R1, KIT, AIFM3, SH3RF3, NDRG3, ILDR2, CRYM, ANKRD36, ALMS1, BTBD8, P3H1, SRSF5, CABP7,
PABPC4L, CCDC92, CTBS, MYL6, IBTK, WIPI1, ARNT2, TF, SVIL, C7orf25, RAB2A, ENSG00000288674, DNAJA3, SOX7, SLA, AIMP1, NEK4, REPS2, RNF126, KCTD3, KIRREL2, ST8SIA3, RNASE4, SNX16, ADAMTS17,
NDUFV2, GOLT1B, TTBK2, GBP4, TPMT, ENSG00000213204, TPCN1, PSMD8, ZNF34, EPPK1, FSTL3, ZMYM3, PCDHGA8, GSKIP, SPACA9, CD109, MLH3, PRSS16, ANKRD6, RAB23, ZNF570, MPP3, NEGR1, CFAP92, NID1,
GINS2, PMP2, PRMT3, ZFTRAF1, THAP3, MBTD1, TMX4, FXYD7, RAB21, SNAPC4, FAM229B, GRM5

Targets supported by HITS-CLIP, Luciferase Reporter Assay, PAR-CLIP (2):
ESR1 SMAD4

Targets supported by HITS-CLIP, Luciferase Reporter Assay, Western Blot, qPCR (1):
NEO1

Targets supported by HITS-CLIP, PAR-CLIP (3692):
AAK1 AAMP AAR2 AARS1 ABCA1 ABCA2 ABCB6 ABCB9 ABCC1 ABCD2 ABCF2 ABHD10 ABHD13 ABHD17B ABHD2 ABHD4 ABHD5 ABI1 ABL1 ABL2 ABR ABTB2 ACACA ACADVL ACBD3
ACIN1 ACLY ACP1 ACP3 ACSL3 ACSL4 ACTB ACTG1 ACTN1 ACTN4 ACTR2 ACTR3 ACTR6 ACVR1C ACVR2A ACVR2B ACY3 ADAM10 ADAM17 ADAM9 ADAP1 ADAR ADARB1 ADCY1 ADCY6
ADD1 ADD3 ADGRA2 ADGRE5 ADGRF1 ADGRG1 ADGRG6 ADGRL1 ADGRL2 ADIPOR1 ADIRF ADK ADNP ADNP2 ADO ADPGK ADPRS ADRB2 ADSL AFAP1 AFDN AFF1 AFF3 AFF4 AFG2A
AFG2B AFTPH AGAP1 AGAP2 AGAP3 AGFG1 AGFG2 AGO1 AGO2 AGO3 AGPAT1 AHCTF1 AHCY AHDC1 AHSA1 AIMP2 AJUBA AKAP1 AKAP10 AKAP11 AKAP13 AKAP5 AKAP8 AKAP9 AKIRIN1
AKT1 AKT3 ALCAM ALDH18A1 ALDH7A1 ALDH9A1 ALG10 ALG13 ALG2 ALG9 ALYREF AMD1 AMER1 AMFR AMIGO2 AMMECR1L ANAPC7 ANK2 ANKFY1 ANKH ANKHD1-EIF4EBP3 ANKIB1 ANKRA2 ANKRD10 ANKRD11
ANKRD12 ANKRD13C ANKRD17 ANKRD27 ANKRD42 ANKRD49 ANKRD9 ANLN ANP32A ANP32E ANTXR2 ANXA11 ANXA5 ANXA7 AP1AR AP1B1 AP1G1 AP2B1 AP2M1 AP3B1 AP4S1 AP5B1 AP5M1 AP5S1 APAF1
APBB2 APC APEX2 APH1A API5 APLP2 APP APPBP2 APPL1 AQR AR ARAP2 ARAP3 ARC ARCN1 ARF1 ARF3 ARF6 ARFGAP2 ARFGEF1 ARFGEF2 ARHGAP1 ARHGAP11A ARHGAP12 ARHGAP17
ARHGAP19 ARHGAP23 ARHGAP29 ARHGAP35 ARHGAP42 ARHGAP5 ARHGEF1 ARHGEF10 ARHGEF11 ARHGEF12 ARHGEF17 ARHGEF18 ARHGEF3 ARHGEF7 ARID1A ARID1B ARID2 ARID4A ARID5B ARIH1 ARIH2 ARK2N ARL15 ARL4C ARL5A
ARL5B ARL6IP1 ARL6IP5 ARL8B ARMC1 ARMCX3 ARMCX5 ARPC5L ARPP19 ASAP1 ASAP2 ASB1 ASCC3 ASH1L ASPH ASPM ASTN2 ASXL1 ASXL2 ATAD2 ATAD2B ATAD5 ATF1 ATF2 ATF6
ATF7IP ATG101 ATG14 ATG2A ATG2B ATG4B ATG9A ATL3 ATM ATMIN ATN1 ATP11A ATP13A2 ATP1A1 ATP1B1 ATP2A2 ATP2B1 ATP5MC3 ATP5PB ATP6V0D1 ATP6V0E1 ATP6V1A ATP6V1B2 ATP6V1D ATP6V1E1
ATP6V1G1 ATP9A ATPAF1 ATR ATRAID ATXN1 ATXN1L ATXN3 ATXN7L1 ATXN7L2 ATXN7L3 ATXN7L3B AXIN1 AXL B3GALNT2 B3GNT9 B4GALNT1 B4GALT5 B4GAT1 BABAM1 BABAM2 BAG2 BAG3 BAG4 BAG6
BAHCC1 BAHD1 BAMBI BAP1 BAZ1A BAZ1B BBC3 BBIP1 BCAM BCAR3 BCAS3 BCL10 BCL11A BCL2 BCL2L1 BCL2L11 BCL2L2 BCL9 BCL9L BCLAF1 BCOR BCR BECN1 BFAR BICC1
BICD2 BICRAL BID BIRC2 BKGD BLTP1 BLTP2 BLTP3A BLZF1 BMAL2 BMP2 BMP4 BMPR2 BNC2 BORCS7 BPNT2 BPTF BRAP BRCA1 BRD10 BRD3 BRD4 BRF2 BRI3BP BRMS1
BROX BRPF1 BRPF3 BRWD1 BRWD3 BSDC1 BTAF1 BTBD1 BTBD10 BTBD3 BTBD7 BTF3 BTG2 BTN3A1 BTN3A2 BTN3A3 BTRC BUB1 BUB1B BUB3 BUD23 C18orf32 C19orf53 C1orf226 C21orf91
C2CD2 C2CD5 C3 C4orf46 C5orf24 C6orf120 C6orf132 C6orf62 CA12 CAAP1 CAB39 CABIN1 CACNA1H CACNB2 CACUL1 CACYBP CALCOCO1 CALCOCO2 CALHM2 CALM1 CALM3 CALR CALU CAMK2G CAMK2N1
CAMK2N2 CAMLG CAMSAP1 CAMSAP2 CAMTA1 CAMTA2 CAND1 CANT1 CAP1 CAPN1 CAPN15 CAPN2 CAPRIN1 CAPRIN2 CAPZB CARD10 CARD8 CARM1 CASK CASP3 CASP7 CASZ1 CBFA2T2 CBFA2T3 CBL
CBLL1 CBX1 CBX5 CBX6 CC2D1A CCAR2 CCDC127 CCDC137 CCDC186 CCDC25 CCDC6 CCDC71L CCDC85C CCDC88A CCDC93 CCN2 CCNB1 CCND2 CCND3 CCNE2 CCNG1 CCNI CCNJ CCNL1 CCNT1
CCNT2 CCNY CCR2 CCT3 CCT4 CCZ1 CCZ1B CD200 CD274 CD2AP CD4 CD44 CD46 CD59 CD68 CD81 CD83 CD9 CDC23 CDC25A CDC27 CDC34 CDC37L1 CDC40 CDC42
CDC42EP2 CDC42EP4 CDC42SE1 CDC42SE2 CDC50A CDC5L CDC6 CDC73 CDCA2 CDCA4 CDCP1 CDH1 CDH3 CDK12 CDK13 CDK14 CDK16 CDK17 CDK19 CDK2 CDK8 CDKN1A CDKN2AIP CDS2 CDYL2
CEBPD CEBPZ CELF1 CELF2 CELSR1 CELSR2 CELSR3 CEMIP2 CENPB CENPC CENPE CENPK CENPP CENPQ CENPU CEP120 CEP170B CEP192 CEP350 CEP43 CEP44 CEP57 CEP57L1 CEP68 CEP72
CEP85 CEP97 CEPT1 CERCAM CERS2 CETN3 CFAP68 CFL2 CH25H CHAF1A CHCHD3 CHD1 CHD2 CHD3 CHD4 CHD5 CHD8 CHD9 CHIC1 CHKA CHML CHMP1B CHMP2B CHPT1 CHRM2
CHST15 CHTF8 CIC CILK1 CIP2A CIPC CISD1 CIT CIZ1 CKAP2 CKAP2L CKAP5 CKB CLCN5 CLDN1 CLEC16A CLINT1 CLIP1 CLIP2 CLIP3 CLK2 CLMN CLN3 CLN8 CLOCK
CLPP CLPTM1 CLSTN1 CLTC CLUH CMKLR1 CMPK1 CMTM6 CMTM8 CMTR2 CNBP CNDP2 CNEP1R1 CNKSR3 CNN2 CNN3 CNNM2 CNNM4 CNOT1 CNOT11 CNOT12 CNOT4 CNOT6 CNOT6L CNOT7
CNOT8 CNOT9 CNPPD1 CNST CNTNAP2 COA5 COASY COG3 COG4 COG5 COIL COL18A1 COL19A1 COL4A2 COL6A1 COL6A2 COL9A3 COMMD2 COPA COPS3 COPS4 COPS7A COQ10B CORO1C COX10
COX18 COX5B COX8A CPEB2 CPEB3 CPNE1 CPNE2 CPOX CPS1 CPSF1 CPSF2 CPSF6 CPSF7 CRCP CREB1 CREB5 CREBBP CREBL2 CREBRF CRIM1 CRIPT CRKL CROT CRTAP CRTC2
CRTC3 CRY2 CRYBG3 CSDE1 CSE1L CSF1 CSGALNACT1 CSNK1D CSNK1E CSNK1G1 CSNK2A1 CSNK2A2 CSPP1 CSRNP1 CSRNP3 CSRP1 CSTF1 CTBP2 CTDSP2 CTDSPL CTDSPL2 CTNND1 CTR9 CTSA CTSB
CTSD CTSS CTSZ CTTN CTTNBP2 CTXN1 CUL4A CUL5 CUL7 CWC22 CX3CL1 CXCL8 CXXC4 CYB561 CYB5B CYB5D1 CYBRD1 CYFIP1 CYFIP2 CYLD CYP2U1 CYP4F3 CYP51A1 CYP7B1 CYRIA
CYRIB CYSLTR2 CYTH1 DAB2IP DAD1 DAG1 DAPK1 DARS1 DAZAP2 DBI DCAF1 DCAF10 DCAF12 DCAF13 DCAF15 DCAF6 DCAKD DCBLD2 DCHS1 DCK DCLK2 DCLRE1B DCP1A DCP2 DCTN1
DCTN4 DCTN5 DCTN6 DCUN1D1 DCUN1D3 DCUN1D5 DDA1 DDAH1 DDB1 DDHD1 DDI2 DDIT4 DDOST DDR1 DDX1 DDX17 DDX19B DDX21 DDX24 DDX31 DDX39B DDX42 DDX46 DDX47 DDX49
DDX5 DDX51 DDX6 DEAF1 DEDD DEF8 DEGS1 DENND10 DENND11 DENND4A DENND4B DENND4C DENND5B DEPDC1 DEPTOR DERL1 DERL2 DESI2 DFFA DGKD DGKH DHCR24 DHCR7 DHDDS DHX16
DHX30 DHX33 DHX36 DHX38 DHX40 DHX8 DIAPH1 DIDO1 DIMT1 DIP2B DIP2C DIRAS1 DIS3 DISP1 DISP2 DIXDC1 DKK1 DLG5 DLGAP1 DLGAP4 DLST DMAC2 DMD DMTF1 DMXL1
DNA2 DNAAF5 DNAJA2 DNAJA4 DNAJB11 DNAJB2 DNAJB6 DNAJB9 DNAJC10 DNAJC13 DNAJC15 DNAJC16 DNAJC27 DNAJC28 DNAJC5 DNAJC7 DNAJC8 DNHD1 DNM2 DNM3 DNMBP DOCK10 DOCK5 DOCK6 DOCK7
DOLK DOP1B DORIP1 DOT1L DPAGT1 DPH1 DPH5 DPM2 DPP3 DPP9 DPY19L1 DPY19L3 DPYSL2 DPYSL3 DRAM2 DROSHA DSEL DSG2 DSP DST DSTYK DTD2 DTL DTX1 DUSP1
DUSP14 DUSP2 DUSP6 DUSP8 DVL1 DVL2 DVL3 DXO DYNC1H1 DYNC1LI2 DYNC2LI1 DYNLT1 DYRK1A DYRK2 E2F1 E2F2 E2F3 E2F5 E2F6 E2F7 E2F8 EAPP EARS2 ECD ECE1
ECHDC1 ECHS1 ECPAS ECSIT ECT2 EDC4 EDEM2 EDRF1 EEA1 EEF1A1 EEF1G EEF2 EEIG1 EFCAB14 EFHD2 EFL1 EFNA1 EFR3A EGFR EGLN2 EGR1 EGR3 EHD1 EHD3 EHF
EHMT1 EID2B EIF1AD EIF2A EIF2AK3 EIF2AK4 EIF2B1 EIF2S1 EIF2S2 EIF2S3 EIF2S3B EIF3A EIF3B EIF3C EIF3D EIF3E EIF3F EIF3G EIF3H EIF3L EIF3M EIF4A2 EIF4A3 EIF4B EIF4E2
EIF4E3 EIF4G1 EIF4G2 EIF4G3 EIF4H EIF5 EIF5A2 EIF5B ELAVL2 ELF4 ELFN1 ELFN2 ELK1 ELK3 ELK4 ELMOD2 ELOA ELOVL1 ELOVL5 ELOVL6 ELP1 ELP2 ELP5 EMC10 EML4
EMSY ENAH ENC1 ENO1 ENOPH1 ENPP4 ENPP5 ENSG00000111780 ENSG00000241489 ENSG00000248751 ENSG00000256349 ENSG00000263020 ENSG00000270299 ENSG00000283765 ENTPD4 ENTPD5 ENTPD7 ENTREP3 EOGT EOLA1 EOLA2 EP300 EP400 EPAS1 EPB41
EPB41L4A EPB41L5 EPC1 EPDR1 EPG5 EPHA2 EPHA3 EPHA4 EPHA5 EPHA7 EPHB4 EPOP EPRS1 EPS15L1 ERBB2 ERBB3 ERC1 ERCC6 ERCC6L2 ERF ERGIC1 ERGIC3 ERI3 ERLIN1 ERLIN2
ERMP1 ERO1A ERO1B ESPL1 ESYT1 ESYT2 ETF1 ETHE1 ETNK1 ETS1 ETV1 ETV3 ETV5 ETV6 EVI5L EWSR1 EXD3 EXOC1 EXOC5 EXOC6B EXOC7 EXOC8 EXOSC10 EXOSC5 EXPH5
EYA4 EZH1 F11R F2R F3 FADS2 FAF2 FAM107B FAM117A FAM117B FAM120A FAM120C FAM135A FAM13B FAM168A FAM168B FAM169A FAM171A1 FAM174A FAM199X FAM219B FAM220A FAM222A FAM222B FAM228B
FAM234B FAM241A FAM32A FAM3C FAM53B FAM8A1 FAM91A1 FANCA FANCE FANCI FARP1 FARP2 FASN FASTKD5 FAT1 FBLIM1 FBN2 FBRS FBRSL1 FBXL14 FBXL16 FBXL18 FBXL4 FBXL5 FBXO10
FBXO11 FBXO21 FBXO22 FBXO28 FBXO3 FBXO30 FBXO31 FBXO41 FBXO45 FBXW11 FBXW2 FCGBP FCHO1 FCHO2 FEM1B FEM1C FERMT2 FERRY3 FGD4 FH FHDC1 FHIP2A FHIP2B FIGNL1 FIP1L1
FITM2 FKBP10 FKBP4 FKTN FLII FLNA FLNB FLNC FLT1 FLVCR1 FMNL3 FMO4 FMR1 FN3KRP FNBP1 FNBP1L FNDC10 FNDC3A FNDC3B FNIP2 FNTB FOS FOSL1 FOSL2 FOXC1
FOXJ2 FOXJ3 FOXK1 FOXK2 FOXN2 FOXP1 FREM2 FRMD4A FRMD6 FRS2 FRYL FST FSTL1 FTSJ1 FUCA2 FURIN FUT1 FUT4 FXR1 FXR2 FYCO1 FYN FZD3 FZD4 FZD6
FZD7 G2E3 G3BP1 G3BP2 G6PC3 GAA GAB1 GAB2 GABPB1 GAK GALK1 GALNS GALNT3 GALNT6 GALNT7 GAN GANAB GAPVD1 GAREM1 GARRE1 GARS1 GART GAS2L1 GATA2 GATAD2A
GATAD2B GATB GATD1 GBA1 GBF1 GBP2 GCC2 GCN1 GCNT2 GCNT4 GDA GDAP2 GDF11 GDI2 GDPD5 GFM2 GFOD1 GFPT1 GFUS GGA3 GGNBP2 GHDC GHITM GID4 GID8
GIGYF2 GINM1 GINS1 GINS4 GIT1 GIT2 GLB1 GLI2 GLI3 GLO1 GLS GLUL GM2A GMDS GMFB GMIP GMPS GNA11 GNA12 GNAI3 GNAZ GNB1 GNB5 GNG12 GNL1
GNL3 GOLGA1 GOLGA3 GOLGA8A GOLGB1 GOLPH3 GOLPH3L GOPC GORASP2 GOSR1 GOSR2 GPAT4 GPATCH2L GPATCH8 GPBP1 GPC1 GPKOW GPN3 GPR107 GPR137 GPR137B GPR137C GPR157 GPR37 GPR63
GPRC5A GPRIN3 GPX4 GRAMD1B GREB1L GRINA GRK2 GRN GRPEL2 GRSF1 GSK3B GTF2A1 GTF2H3 GTF3C1 GTF3C2 GTF3C5 GUCD1 GUCY1A1 GXYLT1 GYS1 H2AX H2AZ2 H2BC5 H4C8 H6PD
HACD2 HACD3 HACE1 HAP1 HAPSTR1 HARS1 HARS2 HAUS2 HAUS8 HBP1 HCCS HCFC1 HDAC3 HDAC5 HDAC6 HDGFL2 HDGFL3 HDIP1 HDX HEATR1 HEATR5B HECTD2 HECTD4 HEG1 HELZ
HERC1 HERPUD1 HERPUD2 HES1 HGS HIC2 HID1 HIF1A HINT3 HIP1 HIPK1 HIPK3 HIRA HIVEP1 HIVEP2 HIVEP3 HK1 HLA-E HM13 HMBOX1 HMCES HMG20B HMGCS1 HMGXB4 HMOX2
HNRNPA2B1 HNRNPA3 HNRNPAB HNRNPD HNRNPDL HNRNPK HNRNPL HNRNPLL HNRNPM HNRNPR HNRNPUL1 HOOK1 HOOK3 HOXA10 HP1BP3 HPS1 HPS3 HPS5 HSD17B10 HSD17B7 HSDL1 HSP90AB1 HSP90B1 HSPA1B HSPA2
HSPA4 HSPA4L HSPA9 HSPB1 HUWE1 HYAL2 HYCC2 HYOU1 IARS1 ICE1 ICE2 ICMT ID3 IDH1 IER2 IER3 IER3IP1 IFI30 IFI44L IFIT2 IFNAR1 IFNAR2 IFRD1 IFRD2 IFT88
IGF1R IGF2BP1 IGF2BP3 IGF2R IGFBP2 IGFBP3 IGSF3 IKBKB IKZF3 IKZF4 IKZF5 IL17RD IL1R1 IL1RAP IL2RB IL4R IL6ST ILK ILRUN IMMT IMP3 IMP4 IMPDH1 INCENP INF2
ING2 ING3 INHBB INIP INO80 INO80D INPP5F INPP5K INPPL1 INSIG2 INTS1 INTS14 INTS2 INTS5 IP6K1 IPCEF1 IPMK IPO11 IPO5 IPO9 IQGAP1 IQSEC2 IRAK1 IREB2 IRF2
IRF2BP2 IRF9 IRS1 IRS2 IRX5 ISG20L2 ITGA5 ITGA6 ITGB8 ITM2B ITM2C ITPK1 ITPR2 ITPR3 ITPRID2 ITPRIP ITSN2 IVNS1ABP JADE1 JADE2 JADE3 JAG1 JAG2 JAK1 JARID2
JKAMP JMJD6 JMY JOSD1 JPT2 JUNB KANSL1 KAT6A KAT6B KAT7 KATNAL1 KBTBD2 KBTBD6 KCMF1 KCNG1 KCNG3 KCNH2 KCNH5 KCNH8 KCNJ12 KCNK5 KCTD12 KCTD13 KCTD17 KDM1A
KDM3A KDM3B KDM4B KDM5C KDM6A KDM6B KDM7A KGD4 KHNYN KHSRP KIAA0232 KIAA0513 KIAA0753 KIAA0930 KIAA1191 KIAA1549 KIAA1671 KIDINS220 KIF13B KIF16B KIF18A KIF20A KIF21A KIF21B KIF22
KIF23 KIF2A KIF2C KIF3B KIF5A KIFAP3 KIRREL1 KLC4 KLF10 KLF11 KLF12 KLF2 KLF3 KLF7 KLF9 KLHDC10 KLHDC2 KLHDC3 KLHDC8B KLHL11 KLHL13 KLHL15 KLHL18 KLHL2 KLHL20
KLHL21 KLHL24 KLHL36 KLHL5 KLHL8 KLHL9 KMO KMT2A KMT2B KMT2D KMT5A KMT5B KPNA1 KPNA3 KPNA5 KPNA6 KRAS KRIT1 KRT10 KRT8 KRT80 KTI12 KTN1 KXD1 KYAT1
KYNU L3MBTL2 L3MBTL3 LACC1 LACTB LAMA3 LAMA5 LAMB2 LAMB3 LAMC1 LAMP1 LAMP3 LAMP5 LAMTOR2 LAMTOR3 LAMTOR5 LARP1 LARP1B LARP4 LARS1 LASP1 LATS2 LBR LCLAT1 LCMT1
LCOR LDB1 LDB2 LDLR LDLRAD4 LDLRAP1 LEMD3 LENG8 LEPROT LGMN LGR4 LHFPL2 LIFR LIG1 LIMA1 LIMK1 LIMK2 LIMS1 LIN7B LIN7C LINS1 LIPA LLGL2 LMAN1 LMBR1
LMBRD1 LMNA LMNB1 LMNB2 LMO4 LMTK2 LNPK LNX2 LOC112694756 LOC128125816 LOC128125822 LONP2 LONRF1 LONRF3 LPP LPXN LRBA LRCH1 LRCH3 LRFN1 LRFN3 LRP10 LRP6 LRRC14 LRRC41
LRRC49 LRRC58 LRRC59 LRRC8A LRRC8B LRRC8D LRRFIP2 LRRK2 LSM11 LSM12 LSM14A LSM14B LSM4 LSR LTA4H LTBP3 LTV1 LUC7L LUC7L2 LUZP1 LYPD6 LYSMD3 LYST LZIC LZTS3
M6PR MACF1 MACIR MAD2L1BP MADD MAEA MAF1 MAFG MAFK MAG MAGED2 MAGEF1 MAGT1 MAK16 MAML1 MAMLD1 MAN1C1 MAN2A2 MAN2B1 MANEA MANEAL MANF MANSC1 MAP1B MAP1LC3B
MAP1LC3B2 MAP1S MAP2K7 MAP3K1 MAP3K2 MAP3K4 MAP3K5 MAP3K8 MAP3K9 MAP4 MAP4K2 MAP4K4 MAP7 MAP7D2 MAP9 MAPK1 MAPK3 MAPK6 MAPK7 MAPK8 MAPK8IP1 MAPK8IP2 MAPK9 MAPKAP1 MAPKAPK5
MAPRE1 MAPRE2 MAPRE3 MARCHF7 MARCHF8 MARCHF9 MARCKS MARF1 MARK1 MARK2 MARS1 MARS2 MAST2 MAST3 MASTL MAT2A MAT2B MATN3 MAU2 MAVS MBD1 MBD2 MBD3 MBD4 MBD5
MBD6 MBNL1 MBNL2 MBNL3 MBOAT1 MBOAT2 MBP MCC MCF2L MCL1 MCM2 MCM3 MCM4 MCM7 MCMBP MCPH1 MCRS1 MCUR1 MDC1 MDFIC MDM4 MDN1 MEA1 MED10 MED12
MED12L MED13 MED14 MED15 MED16 MED17 MED23 MED28 MED7 MEF2D MEGF8 MEPCE MESP1 MET METAP1 METAP2 METRN METTL14 METTL16 METTL17 MEX3A MEX3B MEX3D MFAP1 MFAP3L
MFN1 MFN2 MFSD6 MFSD8 MGA MGAT1 MGAT3 MGAT4A MGAT5 MGRN1 MICA MICAL3 MICALL1 MICB MICOS10 MICU2 MICU3 MIDEAS MIDN MIEF1 MIGA1 MIMS1 MIMS2 MINDY2 MINK1
MIOS MKI67 MKKS MKLN1 MKNK2 MKRN1 MKRN2 MLEC MLLT1 MLLT10 MLLT11 MLXIP MMACHC MMADHC MMP14 MMP15 MMRN2 MMS22L MN1 MOB1A MOB4 MON1A MON1B MORF4L1 MOSPD1
MOSPD2 MPHOSPH9 MPRIP MPV17 MPZL1 MPZL2 MRM3 MRPL10 MRPL17 MRPL35 MRPL38 MRPL41 MRPL42 MRPL47 MRPL51 MRPS15 MRPS2 MRPS27 MRPS34 MRPS35 MRTFB MRTO4 MSANTD3 MSANTD4 MSANTD7
